# lower jaw incisor mesenchyme

Organism: Mus musculus
Source: Alliance of Genome Resources curated wild-type expression
Aspect: anatomical structure

Genes expressed here (52):
- Aldh1a2 (aldehyde dehydrogenase family 1, subfamily A2): (TS24, RNA in situ) PMID:11744377
- Aldh1a3 (aldehyde dehydrogenase family 1, subfamily A3): (TS24, RNA in situ) PMID:11744377
- Axin2 (axin 2): (TS24, RNA in situ) PMID:19806668; (TS26, RNA in situ) PMID:19806668
- Bcl11b (B cell leukemia/lymphoma 11B): (TS22, immunohistochemistry) PMID:22629441
- Bmp4 (bone morphogenetic protein 4): (TS21, RNA in situ) PMID:20123092; (TS24, RNA in situ) PMID:21402782; 2 more
- Bmp7 (bone morphogenetic protein 7): (TS23, knock-in reporter) PMID:27178071; (TS22, knock-in reporter) PMID:27178071
- Bmpr1b (bone morphogenetic protein receptor, type 1B): (TS22, RNA in situ) PMID:21034733
- Cdk4 (cyclin dependent kinase 4): (TS27, immunohistochemistry) PMID:32873389
- Chrd (chordin): (TS21, RNA in situ) PMID:22302143
- Crabp1 (cellular retinoic acid binding protein I): (TS26, RNA in situ) PMID:1663469
- Crabp2 (cellular retinoic acid binding protein II): (TS26, RNA in situ) PMID:1663469
- Dact3 (dishevelled-binding antagonist of beta-catenin 3): (TS21, RNA in situ) PMID:20170752; (TS24, RNA in situ) PMID:20170752; 1 more
- Dlx2 (distal-less homeobox 2): (TS21, RNA in situ) PMID:39101661
- Dlx5 (distal-less homeobox 5): (TS21, RNA in situ) PMID:39101661; (TS22, RNA in situ) PMID:39101661
- Dspp (dentin sialophosphoprotein): (TS26, RNA in situ) PMID:19783797; (TS25, RNA in situ) PMID:9541234
- Eaf2 (ELL associated factor 2): (TS21, RNA in situ) PMID:14517999
- Egr1 (early growth response 1): (TS22, RNA in situ) PMID:2351070
- Fgf10 (fibroblast growth factor 10): (TS24, RNA in situ) PMID:11880361; (TS24, RNA in situ) PMID:21402782; 3 more
- Fgf3 (fibroblast growth factor 3): (TS22, RNA in situ) PMID:20123092; (TS24, RNA in situ) PMID:21402782; 3 more
- Fgf9 (fibroblast growth factor 9): (TS24, RNA in situ) PMID:21402782
- Fxn (frataxin): (TS24, RNA in situ) PMID:9331900
- Gli1 (GLI-Kruppel family member GLI1): (TS22, RNA in situ) PMID:22629441
- Grem1 (gremlin 1, DAN family BMP antagonist): (TS21, RNA in situ) PMID:22302143
- Gtf2i (general transcription factor II I): (TS22, RNA in situ) PMID:17823943
- Gtf2ird1 (general transcription factor II I repeat domain-containing 1): (TS22, RNA in situ) PMID:17823943
- Hand2 (heart and neural crest derivatives expressed 2): (TS21, RNA in situ) PMID:12729557
- Hyal2 (hyaluronoglucosaminidase 2): (TS27, immunohistochemistry) PMID:38490466
- Ibsp (integrin binding sialoprotein): (TS23, RNA in situ) PMID:15261838; (TS24, RNA in situ) PMID:15261838; 1 more
- Kctd1 (potassium channel tetramerisation domain containing 1): (TS22, RNA in situ) PMID:33460639
- Kif4 (kinesin family member 4): (TS21, RNA in situ) PMID:31616463; (TS22, RNA in situ) PMID:31616463
- Lef1 (lymphoid enhancer binding factor 1): (TS26, RNA in situ) PMID:19806668; (TS24, RNA in situ) PMID:19806668; 1 more
- Ltbp3 (latent transforming growth factor beta binding protein 3): (TS24, RNA in situ) PMID:25669657
- Mmp11 (matrix metallopeptidase 11): (TS22, RNA in situ) PMID:9108368
- Mmp9 (matrix metallopeptidase 9): (TS21, RNA in situ) PMID:9108368
- Msx1 (msh homeobox 1): (TS21, RNA in situ) PMID:20123092; (TS21, RNA in situ) PMID:12397375; 4 more
- Notch1 (notch 1): (TS21, RNA in situ) PMID:10704869; (TS21, RNA in situ) PMID:20123092; 1 more
- Notch2 (notch 2): (TS21, RNA in situ) PMID:10704869
- Pax9 (paired box 9): (TS22, RNA in situ) PMID:20123092; (TS21, RNA in situ) PMID:20123092
- Prkar1a (protein kinase, cAMP dependent regulatory, type I, alpha): (TS21, RNA in situ) PMID:24755349
- Sdc1 (syndecan 1): (TS21, RNA in situ) PMID:32220631; (TS21, RNA in situ) PMID:8898217
- Sdc2 (syndecan 2): (TS22, immunohistochemistry) PMID:32220631; (TS21, immunohistochemistry) PMID:32220631
- Sdc3 (syndecan 3): (TS21, immunohistochemistry) PMID:32220631
- Sdc4 (syndecan 4): (TS21, RNA in situ) PMID:32220631; (TS23, RNA in situ) PMID:32220631
- Six1 (sine oculis-related homeobox 1): (TS21, RNA in situ) PMID:39101661; (TS23, RNA in situ) PMID:39101661; 1 more
- Smoc2 (SPARC related modular calcium binding 2): (TS26, knock-in reporter) PMID:32908163; (TS28, knock-in reporter) PMID:32908163
- Sostdc1 (sclerostin domain containing 1): (TS21, RNA in situ) PMID:19141669
- Tcf7 (transcription factor 7, T cell specific): (TS24, RNA in situ) PMID:19806668; (TS26, RNA in situ) PMID:19806668
- Tfap2a (transcription factor AP-2, alpha): (TS21, RNA in situ) PMID:33460639; (TS22, RNA in situ) PMID:33460639
- Tfap2b (transcription factor AP-2 beta): (TS25, RNA in situ) PMID:33460639
- Timp2 (tissue inhibitor of metalloproteinase 2): (TS22, RNA in situ) PMID:9108368
- Wnt5a (WNT family member 5A): (TS26, RNA in situ) PMID:19806668; (TS24, RNA in situ) PMID:19806668
- Yeats4 (YEATS domain containing 4): (TS22, RNA in situ) PMID:33460639

Further genes annotated to more specific terms (33):
Wnt5b, Dkk2, Slc26a2, Xbp1, Wnt11, Spry4, Enpp2, Timp1, Dact1, Fam20c, Dkk3, Itga4, Msx2, Mir143, Eif3i, Satb2, Traf4, Prrx2, Dlx6, Sack1h, Hey1, Dkk1, Wnt6, Hey2, Reln,
Inhba, Wnt4, Pcdhga12, Mir145a, Acp5, Lrp4, Wnt10a, Aldh1a1

Identifier: EMAPA:17920
Parent terms: is a lower jaw tooth mesenchyme; is a incisor mesenchyme; part of lower jaw incisor
Child terms with annotated genes: lower jaw incisor dental papilla (54)
